small GTPase binding
Aspergillus nidulans FGSC A4, Gene Ontology annotations

Binding to a small monomeric GTPase.

Identifier: GO:0031267
Parent terms: is a GTPase binding
Aspect: molecular function
Evidence codes: IBA biological aspect of ancestor; IEA electronic annotation

Genes annotated directly (1):
- ANIA_04862 (GTPase-activating protein RNA1): enables, IBA; IEA

Genes annotated directly: enables, IBA (7):
ANIA_05920, ANIA_10849, ANIA_03906, ANIA_03726, ANIA_03678, ANIA_00463, ANIA_10186

Genes annotated directly: enables, IEA (12):
ANIA_00906, ANIA_01401, ANIA_02120, ANIA_02164, ANIA_04017, ANIA_04053, ANIA_05648, ANIA_05717, ANIA_06006, ANIA_06591, los1, sepA
